Organism: Homo sapiens
Source: Enrichr library Rummagene transcription factors
Set type: gene sets mined from supplementary tables of open-access papers
Resource: https://rummagene.com/

Genes (1555):
A1CF, ABAT, ABCA4, ABCB8, ABCC1, ABCC12, ABCC4, ABHD12, ABHD2, ABHD5, ABI3, ABL1, ABL2, ABLIM3, ABR, ABTB2, ACAN, ACKR3, ACKR5, ACMSD, ACP7, ACSBG1, ACTL7B, ACTN4, ADAM12,
ADAM19, ADAMTS12, ADAMTS14, ADAMTS15, ADAMTS8, ADAP1, ADGRA2, ADGRG1, ADHFE1, ADNP2, ADORA2B, ADORA3, ADRA1B, ADRB2, AGAP1, AGO2, AGPAT4, AGTPBP1, AHCY, AHNAK, AHNAK2, AJAP1, AKAP12, ALCAM, ALDH1B1,
ALDH8A1, ALG10, ALG10B, ALKBH4, ALOX5AP, ALOXE3, ALPK2, AMHR2, AMN1, AMOTL2, AMZ1, ANK1, ANKRD1, ANKRD2, ANKRD33B, ANKRD40, ANO2, ANO6, ANXA11, ANXA2, ANXA2P2, APCS, APH1B, APMAP, APOBEC3B,
APOBEC3D, APOBEC3F, APOBEC3G, APOBEC3H, APOC1, APOO, AQP11, AQP3, AREG, ARF6, ARFGAP3, ARFGEF2, ARHGAP10, ARHGAP12, ARHGAP18, ARHGAP23, ARHGAP31, ARHGEF16, ARHGEF18, ARHGEF2, ARHGEF28, ARID3B, ARID5A, ARID5B, ARL14,
ARL4C, ARRDC2, ARSI, ARSJ, ASAP1, ASAP2, ASB5, ASCC1, ASIC2, ASL, ASPHD2, ATAD1, ATF1, ATF3, ATF7IP2, ATG7, ATOX1, ATP1A2, ATP1B1, ATP2B2, ATP2B4, ATP5MG, ATP5MGL, ATP6V0A4, ATP6V1E2,
ATP6V1G1, ATP8B3, ATP9A, ATXN7L1, AXIN1, AXIN2, AXL, AZIN1, B3GALNT2, B4GALNT2, B4GALNT3, B4GALT5, BAIAP2, BAIAP2L1, BANF2, BASP1, BCAR1, BCAR3, BCL10, BCL11A, BDH1, BEAN1, BEST3, BFSP1, BHLHA15,
BICDL1, BIN1, BMAL1, BMAL2, BMF, BMP7, BNC1, BNIP3L, BOC, BPIFB4, BRINP2, BTBD16, BTBD19, BTD, BTG3, BUB1B-PAK6, C2CD4A, C2CD4B, CA3, CA6, CABLES1, CACNA1I, CACNG2, CACNG4, CACTIN,
CADM4, CALM2, CALML3, CAMK1D, CAMK2N1, CAMKK2, CAPN2, CAPNS1, CARD19, CARHSP1, CARS1, CASP8, CAV1, CAVIN1, CAVIN2, CBLN1, CBX4, CBX7, CCBE1, CCDC12, CCDC170, CCDC177, CCDC18, CCDC198, CCDC3,
CCDC40, CCDC85C, CCDC88B, CCDC9, CCK, CCL26, CCN1, CCN4, CCN5, CCN6, CCNY, CD151, CD34, CD9, CDA, CDC42BPG, CDC42EP4, CDCA7, CDCP1, CDH11, CDH22, CDH4, CDH5, CDK12, CDK5R1,
CDK6, CDKN3, CDV3, CDYL, CEACAM1, CEACAM19, CEACAM21, CEACAM3, CEACAM4, CEACAM5, CEACAM6, CEACAM7, CEBPE, CELSR1, CES3, CGB1, CGB2, CGB3, CGB5, CGB7, CGB8, CHEK2, CHMP1B, CHN2, CHRAC1,
CHRD, CHRM2, CHRNA9, CHRNB3, CHST13, CHSY1, CITED4, CKAP2L, CLCF1, CLDN14, CLDN16, CLDN4, CLEC16A, CLEC18A, CLEC18B, CLEC18C, CLEC3B, CLIC4, CLIP1, CLIP2, CLU, CLXN, CMIP, CMTM3, CNIH3,
CNTN1, COBL, COG7, COL13A1, COL14A1, COL15A1, COL16A1, COL18A1, COL22A1, COL26A1, COL4A2, COL5A1, COL6A2, COL6A3, COL7A1, COLGALT1, COPS5, COPS8, COQ2, COQ8B, CORO2B, COTL1, COX7A2L, CPA4, CPED1,
CPLX2, CPNE7, CRABP2, CRACDL, CRCP, CREB3L3, CREB5, CRMP1, CRTC1, CRYAA, CRYBA1, CRYBB1, CRYGC, CSDC2, CSF2, CSGALNACT2, CSNK1A1, CSNK1D, CST7, CTAG1A, CTAG1B, CTAGE1, CTAGE15, CTAGE4, CTAGE6,
CTAGE8, CTAGE9, CTBP2, CTIF, CTNNA1, CTNNAL1, CTPS1, CTRL, CTSB, CTSD, CTSL, CTSV, CTTN, CTTNBP2NL, CTXN1, CUBN, CUEDC1, CUL2, CUL3, CUX1, CXCL13, CXCR4, CYB561, CYP11A1, CYP11B1,
CYP11B2, CYP19A1, CYP24A1, CYTH2, CYTH3, CYTH4, DAB1, DACT1, DAGLB, DAPK2, DAW1, DCAF5, DCLK1, DCLK3, DCST1, DCT, DDX11, DDX11L8, DDX12P, DDX47, DEFB135, DENND2B, DENND3, DERL1, DHX8,
DIO2, DIS3L2, DKK3, DLK1, DLX2, DMBX1, DMKN, DNAH17, DNAH5, DNAJB12, DNAJB2, DNAJB5, DNAJB6, DNAJC13, DNAJC21, DNAJC5B, DNAL1, DNMBP, DNMT3A, DOCK2, DOP1B, DPF3, DRC3, DSG2, DST,
DSTYK, DTYMK, DUSP5, DUSP7, DVL1, DVL1P1, DYNC2I2, DYNLRB1, DYSF, ECE1, ECHDC3, ECSIT, EDN2, EEF1A1, EEF1A1P5, EEF1A2, EFHC1, EGFLAM, EGFR, EIF2AK1, EIF3D, EIF4E, EIF4EBP1, ELAPOR1, ELFN2,
ELK3, ELN, ELOVL6, EMC3, EML1, EML4, EMP3, EN1, ENAH, ENGASE, ENKUR, ENO1, ENPEP, ENSA, ENTREP1, EPAS1, EPHA2, EPHB2, ERBB3, ERBIN, ERCC1, ERCC2, ERCC4, ERCC6L2, ERGIC1,
ERRFI1, ESYT3, ETS1, ETV4, ETV5, EVA1A, EVA1B, EVC, EVI2A, EXOC3L4, EXPH5, EXT1, EYA1, EYA2, F2RL1, F3, FAAP100, FADD, FAHD2A, FAHD2B, FAM110A, FAM163B, FAM170B, FAM184A, FAM209A,
FAM209B, FAM222B, FANK1, FAP, FAT2, FBXO32, FBXO9, FBXW8, FCHSD1, FCRLB, FCSK, FERMT2, FGD2, FGD4, FGF1, FGF18, FGF4, FGFRL1, FHAD1, FIBCD1, FIGNL1, FLNB, FLNC, FN1, FNDC7,
FNIP1, FOLR2, FOLR3, FOSB, FOSL2, FOXB1, FOXD1, FOXD2, FOXI3, FOXS1, FPR2, FPR3, FRMD4A, FSTL4, FTL, FTO, FURIN, FXYD2, FZD2, GABARAPL1, GABARAPL3, GABRR2, GADD45A, GADD45B, GADD45G,
GAL, GALC, GALM, GALNT15, GALNT2, GALNT6, GAS7, GATA3, GATA4, GCM1, GCOM1, GDAP2, GDPD5, GEM, GFPT1, GFRA2, GIP, GIT2, GJA3, GLI2, GLIPR2, GLP2R, GMPR, GNA12, GNA15,
GNAL, GNB1L, GNG12, GNG2, GNG7, GOLGA7B, GOT1, GPC1, GPIHBP1, GPN1, GPR156, GPR39, GPR45, GPRC5A, GPRIN1, GPX4, GRB10, GREB1, GRHL1, GRHL2, GRHL3, GRIK4, GRIP2, GRSF1, GSDME,
GSE1, GSN, GSTP1, GTF2IRD1, GTF3A, GUCA1B, HAAO, HAPSTR1, HAS2, HAS3, HBP1, HCAR2, HCAR3, HCN4, HDAC5, HDAC7, HELZ, HEXB, HIBCH, HIPK3, HIVEP3, HKDC1, HLCS, HMG20B, HMGCR,
HMOX1, HPS4, HRH1, HROB, HSD17B3, HSD17B8, HSPB1, HSPH1, HTR1D, HTR7, HYI, ID1, IER3, IER5, IFFO2, IFNGR2, IGDCC4, IGF1R, IGFBP3, IGFBP5, IGFBP6, IGFBP7, IGSF23, IHO1, IL12A,
IL1RAP, IL24, IL31RA, IL6R, IL7R, INPP5A, INPP5B, INSC, INSIG1, INSR, IPMK, IPO8, IPPK, IQCE, IQCN, IQGAP2, IQSEC1, IQSEC2, IRAG1, IRAK2, IRGC, IRS1, IRX6, ISG20, ITCH,
ITGA11, ITGA2, ITGA5, ITGAM, ITGAV, ITGB1BP1, ITGB2, ITGB3, ITGB5, ITGB6, ITPKA, ITPR3, ITPRIP, JAK2, JARID2, JMJD1C, JPH3, JUN, KANK1, KAT2B, KATNIP, KAZN, KBTBD11, KBTBD7, KCMF1,
KCNF1, KCNG1, KCNG4, KCNH6, KCNK3, KCNK9, KCNMA1, KCNN4, KCTD7, KDM6B, KDR, KIAA0513, KIAA0930, KIAA1217, KIAA1328, KIAA1671, KIAA1755, KICS2, KIDINS220, KIF13B, KIF14, KIF26B, KIF2A, KIF5B, KIF9,
KLF17, KLF2, KLF4, KLHL25, KLHL35, KLHL38, KMT2D, KPNA7, KRT20, KRT8, KRT80, KRT83, KRTAP19-1, KRTAP2-1, KRTAP2-2, KRTAP2-3, KRTAP2-4, KSR2, LACTB, LAMB3, LASP1, LAT, LBR, LDAF1, LDHAL6A,
LDHAL6B, LDLR, LDLRAP1, LGALS3, LGALS9, LGALS9B, LGALS9C, LHB, LHFPL4, LHFPL7, LHX1, LIF, LIMK1, LIPC, LITAF, LMNA, LMO1, LMO2, LMX1A, LONRF2, LOXL2, LOXL4, LPIN1, LPP, LPXN,
LRATD1, LRATD2, LRMDA, LRP6, LRRC17, LRRC20, LRRC37A, LRRC37A2, LRRC37A3, LRRC37B, LRRC74A, LRRC75A, LTBP2, LTBP3, LTN1, LY6K, LY9, LYSMD2, LYZL1, LYZL2, LZTS2, MAD1L1, MAD2L1BP, MAFB, MAFK,
MAGOHB, MALL, MANF, MAP2K3, MAP3K14, MAP3K20, MAP3K4, MAP3K7CL, MAPK1, MAPK8IP1, MAPKAPK3, MAPRE2, MAPRE3, MARCHF3, MARCHF4, MARCO, MARVELD2, MAST2, MATCAP2, MB, MB21D2, MBP, MC2R, MCC, MCFD2,
MCHR1, MDGA1, MDH1, MED15, MED20, MED30, MEF2D, MELK, MELTF, MEOX1, MEPE, METRN, METTL27, MFGE8, MFNG, MGAT5B, MGLL, MIA2, MICA, MICAL2, MICALL1, MICALL2, MICB, MIF, MINAR1,
MKLN1, MKS1, MLPH, MLXIPL, MMP2, MMP24, MN1, MNMIP1, MOCS3, MPV17, MRAS, MROH5, MRPL15, MRPL16, MRPL33, MRPS10, MRPS22, MRTFA, MTCL1, MTMR3, MTUS1, MTX3, MUC13, MYH15, MYH9,
MYL12A, MYL12B, MYL2, MYO10, MYO1E, MYOF, MYOM2, MYPN, MYZAP, NAA20, NAA25, NABP1, NAGPA, NAMPT, NANOS3, NAT10, NAV2, NCALD, NCK2, NCKAP5, NCOA1, NCOA3, NCOR2, NDRG1, NDRG4,
NDST1, NDUFS8, NDUFV2, NEDD9, NEK2, NEK6, NENF, NES, NEURL1, NEURL3, NF2, NFATC2, NFE2L2, NFX1, NGF, NIBAN2, NID1, NIFK, NIN, NKIRAS2, NMNAT3, NMT1, NNMT, NOCT, NOG,
NOL10, NOP53, NOS1AP, NPAS2, NPFFR1, NPR2, NPTX2, NR2E3, NR2F2, NR3C1, NRDC, NRG1, NRP1, NRP2, NRROS, NSA2, NSFL1C, NTF3, NTSR1, NUAK1, NUAK2, NUBP1, NUCB2, NUMBL, NUP210,
OC90, OCA2, OCIAD2, ODAPH, OLFML2A, OLFML3, OLIG2, OPCML, OPRK1, OPTC, OR5B3, ORM1, ORM2, ORMDL3, OSBP2, OSBPL7, OSBPL9, OXTR, P2RX4, PACRGL, PADI2, PADI3, PAK6, PALLD, PANX1,
PAQR6, PARD3, PARD6B, PARVB, PBDC1, PBX1, PC, PCBP3, PCGF5, PCID2, PCNX2, PCOLCE2, PDE1C, PDE2A, PDE4D, PDE4DIP, PDE6A, PDGFB, PDGFRA, PDHB, PDLIM2, PDLIM4, PDP1, PDP2, PDXK,
PDZD2, PEAR1, PEPD, PER1, PEX14, PEX26, PEX6, PFDN1, PFKFB3, PFN1, PGM1, PGPEP1L, PGS1, PHF21B, PHLDA1, PHLDA2, PHLDA3, PHLDB1, PHLDB2, PHYHIP, PI4K2A, PIANP, PIGV, PIK3CB, PIK3CD,
PIK3R1, PIM1, PIM3, PISD, PITPNC1, PKD1L2, PKIG, PKM, PLA2G12A, PLA2G6, PLAU, PLB1, PLCB4, PLCD3, PLCXD2, PLEC, PLEK2, PLEKHA2, PLEKHA6, PLEKHG3, PLEKHG4, PLEKHG6, PLEKHM1, PLIN3, PLPP4,
PLXDC1, PMEPA1, PMF1, PMF1-BGLAP, PODXL, POFUT2, POGLUT3, POLR1G, POLR2M, POP4, POPDC2, POU2F2, PPARD, PPCDC, PPFIA1, PPIB, PPIF, PPL, PPP1R12B, PPP1R14C, PPP1R2, PPP1R2B, PPP1R2P1, PPP2R2A, PPP2R2C,
PPP2R5E, PRAG1, PRDM1, PRDM10, PRDX3, PRICKLE2, PRKAG2, PRKCA, PRKCE, PRKCI, PRLR, PRMT8, PROC, PRPF40B, PRR16, PRSS1, PRSS2, PRSS23, PRSS3, PRSS3P2, PRXL2A, PSAP, PSG1, PSG3, PSG4,
PSG6, PSG7, PSG8, PSG9, PSMD3, PSMG4, PTGR3, PTHLH, PTK2, PTPA, PTPN1, PTPRE, PTPRH, PTPRJ, PTPRM, PTPRN, PTTG1IP, PUS1, PUS10, PXN, PYGB, PYGL, QKI, RAB11FIP1, RAB21,
RAB42, RAI14, RALGDS, RAMP1, RANGAP1, RAP1GAP, RAPGEF2, RAPGEF4, RARA, RASA3, RASD2, RASGRF1, RB1CC1, RBFOX1, RBM19, RBPJ, RCAN2, RCC1, RCN1, REST, RFFL, RFK, RGS10, RGS3, RGS6,
RGS9, RHBDF2, RHBDL3, RHOB, RHOF, RHOH, RICTOR, RIMBP3, RIMBP3B, RIMBP3C, RIN1, RMND1, RMND5A, RNF11, RNF157, RNF216, RNF24, ROBO2, ROBO4, ROR2, RP1L1, RPL22L1, RPL24, RPL29, RPL38,
RPRD1B, RPTOR, RRAS, RSPH1, RTEL1, RTN4, RTP3, RUBCN, RUSC2, RYBP, S100A10, S100A2, S1PR4, SACK1A, SACK1C, SACK1F, SACS, SAMD3, SAMD4A, SATB2, SCARB1, SCGB1A1, SCHIP1, SCNN1A, SCRN1,
SDC4, SDK1, SDR9C7, SEC14L1, SEC16B, SECTM1, SEL1L3, SEMA4B, SEMA4F, SEMA5B, SEMA6B, SEPTIN9, SERP2, SERPINA6, SERPINE1, SERTAD2, SEZ6, SFN, SFXN5, SGK1, SH2D5, SH3BP4, SH3GL3, SH3RF3, SH3TC1,
SH3TC2, SHANK2, SHB, SHC4, SHISA5, SHISAL1, SHROOM3, SIGLEC15, SIK3, SIN3A, SIPA1L3, SIX3, SLC12A8, SLC16A11, SLC16A2, SLC18A1, SLC1A4, SLC1A5, SLC20A1, SLC22A5, SLC25A45, SLC25A51, SLC25A52, SLC2A1, SLC2A8,
SLC35D4, SLC35E2A, SLC35E2B, SLC35E4, SLC35F2, SLC35F6, SLC36A4, SLC39A14, SLC43A2, SLC44A1, SLC44A3, SLC45A1, SLC4A11, SLC4A7, SLC67A1, SLC6A6, SLC7A14, SLC8B1, SLC9A1, SLC9A4, SLC9A7, SLC9D1, SMAD3, SMAD6, SMAD7,
SMG9, SMIM14, SMIM19, SMIM23, SMNDC1, SMOX, SMPD3, SMURF2, SNED1, SNN, SNU13, SNX10, SNX8, SNX9, SOCS1, SOCS3, SORBS1, SORCS3, SORL1, SOX13, SOX8, SP5, SPAAR, SPACA3, SPATA13,
SPATC1L, SPATS2L, SPC24, SPEG, SPIN1, SPINDOC, SPINK2, SPNS2, SPP2, SPRED2, SPRY1, SPRY3, SPRY4, SPSB1, SPTB, SPTBN5, SPTLC2, SREBF2, SRRM1, SRSF10, SS18L1, SSTR5, SSUH2, ST18, ST3GAL1,
ST6GALNAC2, ST6GALNAC3, ST6GALNAC5, STAMBP, STARD5, STAT3, STAT5A, STC1, STEAP3, STK31, STK38L, STK40, STMN1, STMN4, STON2, STX16, STX1B, SUFU, SULT2B1, SUN1, SUSD2, SVIL, SYCE1L, SYF2, SYNDIG1,
SYNE3, SYNJ2, SYNM, SYT10, SYT5, SYTL2, SYTL3, TACC2, TAF4, TAFA5, TAGLN3, TANC1, TANC2, TBC1D1, TBC1D2, TBC1D22A, TBCD, TBPL2, TBX21, TBX3, TCP10L, TECTA, TEF, TEK, TENM2,
TENT5B, TEP1, TEX12, TEX15, TEX44, TFAP2C, TFAP4, TGFA, TGFB2, TGFBI, TGFBR3, TGM2, TGM4, TGM6, THADA, THBS1, THOC6, TIAM1, TIAM2, TICAM1, TIMP2, TIMP3, TINAGL1, TJP1, TLK1,
TLK2, TLN2, TMC5, TMC7, TMCC1, TMCC2, TMCO4, TMEM120B, TMEM130, TMEM14B, TMEM14C, TMEM14DP, TMEM14EP, TMEM163, TMEM170B, TMEM178A, TMEM181, TMEM205, TMEM217, TMEM217B, TMEM270, TMEM43, TMEM61, TMEM87B, TMPRSS11D,
TMPRSS9, TNFRSF17, TNFRSF1A, TNFRSF8, TNFSF18, TNIK, TNIP1, TNIP3, TNK2, TNRC6A, TNRC6B, TNS1, TNS3, TNS4, TOB1, TOP1, TOX2, TP53I11, TPST1, TPT1, TPT1P8, TRABD2B, TRAF2, TRAM2, TRAPPC10,
TRAPPC3, TRAPPC9, TRIB1, TRIL, TRIM2, TRIM25, TRIM33, TRIM55, TRIM56, TRIML1, TRIO, TRIP10, TRIP13, TRIP6, TRMO, TRNP1, TRPC4AP, TRPM8, TRPV2, TSBP1, TSPAN2, TSPAN5, TSPAN9, TTC1, TTC39A,
TTC7A, TTC9B, TTLL1, TTLL4, TUBA1C, TUBB6, TXK, TXNRD1, TYSND1, UACA, UAP1, UBE2E1, UBE2E2, UBE2I, UCK2, UCN2, UHRF1, ULK1, UNC5A, UPB1, UPP1, UQCR10, USP12, USP2, UTP25,
UTRN, VAT1, VCL, VEGFA, VGF, VGLL2, VIM, VOPP1, VPS35L, VPS37B, VRK3, VSNL1, VWA2, VXN, WASF2, WDFY1, WDR1, WDR64, WEE1, WFDC3, WHAMM, WNT2B, WNT6, WNT7B, WSB1,
WSCD1, WWC1, WWOX, WWTR1, XDH, XPO1, XPO6, XYLT1, YTHDC1, YWHAG, YWHAQ, YWHAZ, ZBTB12, ZBTB17, ZBTB38, ZBTB47, ZBTB5, ZBTB7B, ZCCHC14, ZCCHC2, ZDHHC14, ZFAND3, ZFHX3, ZFPM2, ZFYVE28,
ZG16B, ZHX2, ZMIZ1, ZMIZ2, ZMYM1, ZNF160, ZNF251, ZNF274, ZNF281, ZNF347, ZNF395, ZNF436, ZNF438, ZNF469, ZNF488, ZNF496, ZNF532, ZNF536, ZNF608, ZNF609, ZNF623, ZNF665, ZNF683, ZNF706, ZNRF3,
ZNRF4, ZP2, ZSCAN20, ZSWIM2, ZZZ3

Set: PMC9733061-13059 2022 2800 MOESM5 ESM.xlsx-Table S4-Table S4 Genes Assigned To JUNB Binding Sites Each Peak Was Assigned To The Nearest TSS JUNB
Study: PMC9733061
